Pathway: IL2
Organism: Homo sapiens
Source: NetPath, ConsensusPathDB

Genes (76):
- RPS6KB1 (ribosomal protein S6 kinase B1)
- ETS2 (ETS proto-oncogene 2, transcription factor)
- GAB2 (GRB2 associated binding protein 2)
- BCL2 (BCL2 apoptosis regulator)
- RAF1 (Raf-1 proto-oncogene, serine/threonine kinase)
- STAM2 (signal transducing adaptor molecule 2)
- RPS6 (ribosomal protein S6)
- JAK1 (Janus kinase 1)
- ELK1 (ETS transcription factor ELK1)
- PIK3CG (phosphatidylinositol-4,5-bisphosphate 3-kinase catalytic subunit gamma)
- LYN (LYN proto-oncogene, Src family tyrosine kinase)
- FOXO3 (forkhead box O3)
- FYN (FYN proto-oncogene, Src family tyrosine kinase)
- IL2 (interleukin 2)
- STAT3 (signal transducer and activator of transcription 3)
- SOCS3 (suppressor of cytokine signaling 3)
- IL2RG (interleukin 2 receptor subunit gamma)
- GRB2 (growth factor receptor bound protein 2)
- IL15 (interleukin 15)
- CDK2 (cyclin dependent kinase 2)
- PTPN11 (protein tyrosine phosphatase non-receptor type 11)
- SOS1 (SOS Ras/Rac guanine nucleotide exchange factor 1)
- HSP90AA1 (heat shock protein 90 alpha family class A member 1)
- EIF4E (eukaryotic translation initiation factor 4E)
- PIK3CA (phosphatidylinositol-4,5-bisphosphate 3-kinase catalytic subunit alpha)
- LCK (LCK proto-oncogene, Src family tyrosine kinase)
- PTPN6 (protein tyrosine phosphatase non-receptor type 6)
- NR3C1 (nuclear receptor subfamily 3 group C member 1)
- JUN (Jun proto-oncogene, AP-1 transcription factor subunit)
- MAPK1 (mitogen-activated protein kinase 1)
- NMI (N-myc and STAT interactor)
- CRK (CRK proto-oncogene, adaptor protein)
- MAPK14 (mitogen-activated protein kinase 14)
- CBL (Cbl proto-oncogene)
- RELA (RELA proto-oncogene, NF-kB subunit)
- PIK3R3 (phosphoinositide-3-kinase regulatory subunit 3)
- PTK2B (protein tyrosine kinase 2 beta)
- TERT (telomerase reverse transcriptase)
- IL2RA (interleukin 2 receptor subunit alpha)
- IL2RB (interleukin 2 receptor subunit beta)
- YBX1 (Y-box binding protein 1)
- AKT1 (AKT serine/threonine kinase 1)
- EIF3B (eukaryotic translation initiation factor 3 subunit B)
- SYK (spleen associated tyrosine kinase)
- ITM2B (integral membrane protein 2B)
- MAP2K2 (mitogen-activated protein kinase kinase 2)
- MAPK3 (mitogen-activated protein kinase 3)
- PIK3R1 (phosphoinositide-3-kinase regulatory subunit 1)
- STAT5A (signal transducer and activator of transcription 5A)
- VAV1 (vav guanine nucleotide exchange factor 1)
- MTOR (mechanistic target of rapamycin kinase)
- MAP2K1 (mitogen-activated protein kinase kinase 1)
- MAPK8 (mitogen-activated protein kinase 8)
- STAT5B (signal transducer and activator of transcription 5B)
- MKNK1 (MAPK interacting serine/threonine kinase 1)
- ETS1 (ETS proto-oncogene 1, transcription factor)
- VIL1 (villin 1)
- SGK1 (serum/glucocorticoid regulated kinase 1)
- CRKL (CRK like proto-oncogene, adaptor protein)
- STAT4 (signal transducer and activator of transcription 4)
- ATF2 (activating transcription factor 2)
- PRKCZ (protein kinase C zeta)
- STAT1 (signal transducer and activator of transcription 1)
- EIF4EBP1 (eukaryotic translation initiation factor 4E binding protein 1)
- JAK3 (Janus kinase 3)
- SHB (SH2 domain containing adaptor protein B)
- PIK3CB (phosphatidylinositol-4,5-bisphosphate 3-kinase catalytic subunit beta)
- IRS2 (insulin receptor substrate 2)
- NFKB1 (nuclear factor kappa B subunit 1)
- PLCB1 (phospholipase C beta 1)
- PIK3R2 (phosphoinositide-3-kinase regulatory subunit 2)
- IRS1 (insulin receptor substrate 1)
- CCNE1 (cyclin E1)
- SHC1 (SHC adaptor protein 1)
- PIK3CD (phosphatidylinositol-4,5-bisphosphate 3-kinase catalytic subunit delta)
- CREB1 (cAMP responsive element binding protein 1)
